Organism: Mus musculus
Source: TFLink, small- and large-scale evidence

Targets (467):
Slc19a3, Or2w2, Lamc2, Or2y11, Zfhx3, Zan, Vgll4, Or8g2b, Upp2, Bag2, Capn1, Clic5, Tnfaip8, Ampd3, Rnf128, Entpd8, Fancd2, Sntg1, Gbp9, Slco2a1, Or4k38, Sowaha, Klhdc8a, Efemp1, Por,
Spp1, Slc6a15, Maco1, Lilrb4a, Gng5, Macf1, Fap, Nup210, Acacb, Ppm1l, Adamtsl3, Psen2, Homer3, H2bl1, Tdpoz3, Rbm27, Atxn7l1, Gm8220, Carmil1, Slco1a5, Ank1, Spink10, Fam81a, Prss51, Letm1,
Adamtsl1, Gpr27, Rin3, Fkbp6, Dnai2, Dipk2b, Slc10a7, Ccdc141, Cimip2b, Pdcd5, Nxnl2, Tlr1, Spop, Spata46, Ptges, Smim14, Ttyh3, Add3, Tfeb, Kctd10, Hif1a, Lama4, Ecpas, Efcab3, Mb,
Spaca3, Col5a2, Smcp, Dgat2, Sack1g, Ankrd13a, Kalrn, Alpl, Rrad, Dclk1, Spata19, Rftn2, Alox5ap, Dnttip1, Dmrt2, Smc5, Cnpy3, Tas2r104, 1810049J17Rik, Pdlim4, Miga2, Mbip, Gm11114, Ndnf, Or6c38,
Vcam1, Mucl1, Wipf3, Gipc2, Inpp4a, Dnah6, Gm28053, Ubap1, Jkampl, Ssbp1, Fbxo36, Myo1c, Cdc42ep5, Ttll4, Selenon, Osbpl1a, Myo5a, Usp17lb, Tmtc1, Ppp1r3g, Tnfrsf10b, Gbp8, Ttyh1, Gm21834, Fmo2,
Zfp592, Gas1, Lrrc8d, Slc25a16, Aldoa, Ptger3, Lix1, Adgre1, Vmn2r7, Nhlrc3, Phf24, Sh3tc1, Rgs16, P3h2, Plekha3, Selenop, Zfp777, Asic2, Cd22, A730018C14Rik, Pmp22, Rsad2, Mboat1, Thsd7b, Oit3,
Col28a1, Ubr1, Speg, Tbc1d20, Clcn3, Gm10974, Lamp5, Cacna1e, Palld, Crxos, Lrrc36, Ttll7, Fbf1, Or8u9, 4930474N05Rik, Themis, Or7e166, Papolg, Il21r, Nexn, Trim29, Paqr5, Cox19, Islr, Ulk4,
Ptpn14, Abtb3, Phlda1, Ttll6, Doc2a, Gpr85, Gdpgp1, St8sia1, Ccdc30, Dnase1l3, Celf4, Ca5a, Lsm14a, Sec24d, Fxyd4, Myo1h, Glrx5, Phlda3, Pwwp2a, Cib1, Or7e175, Tmc3, Pla2g10, Wdr24, Tmem80,
Ca14, Wdr75, Sp6, Kcnn3, Nkx3-1, Slc11a2, Skida1, Asns, Fgfr3, Hrc, Prr15l, Dhdh, Mrps9, Gna15, Cplx2, Gria2, Wnt11, Map3k14, Gm10719, Dlg5, Gsr, Usp17ld, Meikin, Fam53b, Trim32,
Lcmt1, Foxi1, Bmf, Flt1, Slc7a2, Or13a26, Spopl, Dytn, Ltf, Gask1b, Sh2d7, Best1, Cacnb4, Cers3, Zfhx2, Avpr1a, Kcnip3, Spx, Nsun2, Ttn, Tex13a, Cnppd1, Snta1, Siglecl2, Ptprn,
Ube3a, Srgap1, Ntpcr, Scn5a, Nr6a1, Zfp385b, Cfap61, Sec31a, Cln6, Parva, Lilrb4b, Shisa9, Fam234b, Grsf1, Gpr26, Rhno1, Wfdc3, Lrrk2, Prr5l, Cnbd2, Fam174b, Spaca1, Ak5, Gm5108, Gykl1,
Pld1, Lmo3, Taok3, Bach2, Alox12b, Fut9, Kcnip4, Islr2, Ank3, Gbx1, Hvcn1, Nxpe5, Ccn3, Arhgap28, Pid1, Senp7, Myo18b, Pds5a, Foxm1, Il10rb, Colgalt2, Atp2b2, Defb19, Arhgap19, Frmd4a,
Prok2, Or2y6, Tex24, Chrm3, Acvr1, Kif23, Pdzrn3, Hmgb1, Smad5, Celf2, Frem1, Zfp248, Samd7, Ppp2r5a, Klhdc1, Timd2, Crtc2, B930094E09Rik, Dlgap3, C2cd2, Tbc1d1, Epb41l1, Ythdc2, Dusp21, Pxn,
Dnah7b, Pkhd1l1, Wnt5a, Wscd2, Hkdc1, Sycn, Pax8, Zfp786, Or8b1c, Sele, Or2bd2, St3gal6, Proser1, Gucy1b1, Gtf2e2, Celsr1, Hsd17b13, Ccdc85a, Cdh19, Arap2, Gimap7, Krtap13-22, Tmem144, Pax6, Sult1d1,
Rab11fip4, Slc6a11, Or6c8b, Atp6v0a1, Zfp867, Kifc3, Crem, Calr4, Pcnx2, Scn1b, Rhoh, Alkal1, Iqank1, Zfp385c, Serpinb6e, Nt5c3, Tnfrsf13b, Or5m13, Tnni3k, Tfap2e, Sva, Iqcg, Zbtb20, Tcf4, Tmcc3,
Serpina1e, Mmp3, 1700034E13Rik, Trpm4, Nfib, Memo1, Vmn1r49, Eml1, Samd4, Icmt, Vmn2r4, Daglb, Ensa, Cdh26, Cmas, Shcbp1l, Sgip1, Cp, Kbtbd11, Synj2bp, Hdac7, Garnl3, Akr1b8, Atg4a, Svep1,
Ccdc122, Syde2, Or4k40, Gramd1b, Cped1, Mfrp, Eif4ebp1, Pcid2, Stau2, Tenm2, Macroh2a1, Cacng3, Thbs4, Akap7, Lacc1, Tcap, AW554918, Grin2b, Rergl, Slc25a19, Vrk2, Me2, Sstr4, Gm17571, Efr3b,
Thsd7a, Cldnd2, Or4c119, Cep112, Oasl1, Zkscan17, Vmn1r44, Slc1a3, Mxra7, Trbv12-2, Becn2, Smap2, Atxn2, Selplg, Paip1, Dnaaf3, Astn1, Slc1a2, Slc34a2, Ephx1, Ttll11, Rps15, Pcdh20, Mical2, Def8,
Tmod1, Kmt2b, Kif9, Lsamp, Appl1, Tecta, Ino80c, Fmc1, Igf1, Slc39a3, Ccl24, Rai1, Kcnv2, Nynrin, Pptc7, Gdnf, Apool

Transcription factor: Smarcc2 (SWI/SNF related BAF chromatin remodeling complex subunit C2)
